Relations of Homo sapiens SCOC-AS1 in curated interaction databases, through Pathway Commons

SCOC-AS1 interacts with DDX39A (BioGRID) [PMID 32393512].